GO term: clathrin coat of coated pit
Species: Aspergillus nidulans FGSC A4
Database: Gene Ontology annotations
Description: The coat found on coated pits and the coated vesicles derived from coated pits; comprises clathrin and the AP-2 adaptor complex.
Identifier: GO:0030132
Parent terms: is a clathrin coat; is a plasma membrane protein complex; part of clathrin-coated pit
Child terms with annotated genes: AP-2 adaptor complex (3)
Aspect: cellular component
Evidence codes: IEA electronic annotation

Genes annotated directly (2):
- ANIA_02050 (clathrin light chain CLC1): part of, IEA
- ANIA_04463 (clathrin heavy chain): part of, IEA

Further genes annotated to more specific terms (3):
- ANIA_07016 (AP-2 complex subunit alpha)
- ANIA_07741 (AP-2 complex subunit mu)
- aps2
